BRSK1 iso2/BRSK1
Homo sapiens, PTMsigDB

Category: kinase substrate sites curated by PhosphoSitePlus

Substrates and sites (6):
- WEE1 (WEE1 G2 checkpoint kinase): S642
- CDC25C (cell division cycle 25C): S216
- BRSK1 (BR serine/threonine kinase 1): T205; S209
- TUBG1 (tubulin gamma 1): S131
- PRKAA1 (protein kinase AMP-activated catalytic subunit alpha 1): T183
- CDC25B (cell division cycle 25B): S375
